CRANIOSYNOSTOSIS SYNDROME
Homo sapiens, Enrichr library ClinVar 2025

Set type: genes associated with a disease
Resource: https://www.ncbi.nlm.nih.gov/clinvar/

Genes (14):
- WDR19 (WD repeat domain 19)
- KIF1A (kinesin family member 1A)
- FGFR1 (fibroblast growth factor receptor 1)
- TGFBR1 (transforming growth factor beta receptor 1)
- AXIN2 (axin 2)
- ADGRV1 (adhesion G protein-coupled receptor V1)
- FBN1 (fibrillin 1)
- FGFR2 (fibroblast growth factor receptor 2)
- COG5 (component of oligomeric golgi complex 5)
- FGFR3 (fibroblast growth factor receptor 3)
- CDKL5 (cyclin dependent kinase like 5)
- KAT6A (lysine acetyltransferase 6A)
- CPLANE1 (ciliogenesis and planar polarity effector complex subunit 1)
- ETF1 (eukaryotic translation termination factor 1)
